Organism: Sus scrofa
Source: Gene Ontology annotations
Aspect: biological process
Evidence codes: IBA biological aspect of ancestor; IEA electronic annotation

Genes annotated directly (2):
- APP (amyloid beta precursor protein): involved in, IEA
- NALCN (sodium leak channel, non-selective): involved in, IBA

GO term: positive regulation of synaptic transmission, cholinergic
Any process that activates, maintains or increases the frequency, rate or extent of cholinergic synaptic transmission, the process of communication from a neuron to another neuron across a synapse using the neurotransmitter acetylcholine.
Identifier: GO:0032224
Synonyms: up regulation of synaptic transmission, cholinergic; up-regulation of synaptic transmission, cholinergic; upregulation of synaptic transmission, cholinergic
Parent terms: is a regulation of synaptic transmission, cholinergic; is a positive regulation of synaptic transmission
Regulates: positively regulates synaptic transmission, cholinergic
